Set: Dendritic Cells Function in Psoriasis
Species: Homo sapiens
Database: Enrichr library Elsevier Pathway Collection
Set type: genes taking part in a curated pathway
Resource: http://www.transgene.ru/disease-pathways/

Genes (43):
AGER AKT1 CAMP IFNA1 IFNB1 IL12A IL12B IL1B IL23A IL27 IL6 IRAK1 IRAK4 IRF3 IRF5 IRF7 KRAS MAP2K3 MAP2K4 MAP2K6 MAP3K7 MAPK10 MAPK14 MAPK8 MYD88
NFKBIA PDPK1 S100A7 S100A8 S100A9 TGFB1 TIRAP TLR4 TLR7 TLR8 TLR9 TNF TNFSF10 TNFSF15 TRAF3 TRAF6 VCAM1 VEGFA
